protein binding (part 50 of 61)
Homo sapiens, Gene Ontology annotations

Binding to a protein.

Identifier: GO:0005515
Synonyms: protein amino acid binding
Parent terms: is a binding
Child terms with annotated genes: SNARE binding (98); opsonin binding (21); complement binding (25); farnesylated protein binding (1); G-protein alpha-subunit binding (31); fibronectin binding (29); p53 binding (71); opsin binding (5); dystroglycan binding (12); signaling receptor binding (1356); calmodulin binding (123); lamin binding (17); profilin binding (12); beta-catenin binding (105); cytoskeletal protein binding (962); transcription factor binding (592); Wnt-protein binding (31); growth factor binding (128); enzyme binding (2112); protein domain specific binding (603); cytokine binding (142); clathrin binding (47); cyclin binding (32); hemoglobin binding (9); GTP-dependent protein binding (24); beta-2-microglobulin binding (11); kininogen binding (2); heat shock protein binding (133); translation initiation factor binding (33); G-protein beta-subunit binding (24); G-protein gamma-subunit binding (2); haptoglobin binding (2); ubiquitin-like protein binding (112); copper-dependent protein binding (2); GTPase activating protein binding (12); apolipoprotein binding (18); very-low-density lipoprotein particle binding (5); inhibin binding (4); nodal binding (6); co-receptor binding (13); histone binding (172); identical protein binding (2226); X11-like protein binding (1); ATP-dependent protein binding (7); SMC family protein binding (1); laminin binding (25); proteoglycan binding (40); angiostatin binding (4); phosphatidylinositol 3-kinase binding (27); insulin binding (5); insulin receptor substrate binding (13); transmembrane transporter binding (148); S100 protein binding (14); alpha-catenin binding (11); gamma-catenin binding (12); dynein light chain binding (9); dynein heavy chain binding (14); dynein intermediate chain binding (37); TRAIL binding (5); SMAD binding (79)
Aspect: molecular function
Further genes annotated only to more specific terms: 1014
Evidence codes: IDA direct assay; IMP mutant phenotype; IPI physical interaction; ISS sequence or structural similarity; TAS traceable author statement

Genes annotated directly, continued:
- TRIM72: enables, IPI with TCF12 PMID:25416956; IPI with PPP3CA PMID:32296183; IPI with MZT1 PMID:32296183; IPI with NMI PMID:32296183; 6 more
- ARID5B (AT-rich interaction domain 5B): enables, IPI with PHF2 PMID:21532585; IPI with HDAC1 (occurs in nucleus) PMID:23752268; IPI with HDAC1 (occurs in nucleus) PMID:26496610; IPI with HDAC1 (occurs in nucleus) PMID:28514442; 3 more
- CPA1: enables, IPI with UniProtKB:P19399 PMID:19179285
- DNAJB5: enables, IPI with UniProtKB:Q8AZK7 PMID:18457437; IPI with CACNA1A PMID:21078624; IPI with UniProtKB:Q8AZK7 PMID:22810586; IPI with TTN PMID:23414517
- BTBD9: enables, IPI with LAMP2 PMID:32814053; IPI with CASP6 PMID:32814053; IPI with RAN PMID:32814053; IPI with FOS PMID:38884001
- MST1R: enables, IPI with PLXNB2 PMID:15184888; IPI with PLXNB1 PMID:15184888; IPI with PLXNB3 PMID:15184888; IPI with MST1 PMID:22087277; 1 more
- GPR50: enables, IPI with MT1A PMID:16778767; IPI with ZNF572 PMID:25416956; IPI with ADAM17 PMID:32405532
- IGFBP5: enables, IPI with THBS1 PMID:15700281; IPI with CREB3 PMID:25910212; IPI with CREB3 PMID:31515488; IPI with TMPRSS2 PMID:32296183; 70 more
- MORN3: enables, IPI with KRT15 PMID:25416956; IPI with SOX5 PMID:25416956; IPI with MAGEA6 PMID:25416956; IPI with MEOX2 PMID:25416956; 74 more
- EHMT2: enables, IPI with PLOD3 PMID:16189514; IPI with PRRC2B PMID:16189514; IPI with XAGE2 PMID:16189514; IPI with KLF12 PMID:16189514; 46 more
- PRKAA1: enables, IPI with PRKAB2 PMID:16306228; IPI with PRKAG1 PMID:16306228; IPI with PRKAB1 PMID:16306228; IPI with FNIP1 PMID:17028174; 71 more
- DNAJC6: enables, IPI with CLTC PMID:29735704
- IK: enables, IPI with UniProtKB:P04618 PMID:22190034; IPI with MAD1L1 PMID:22351768; IPI with RNF113A PMID:22365833; IPI with PRPF6 PMID:22365833; 27 more
- ROR1: enables, IPI with EGFR PMID:22439932; IPI with UniProtKB:P05480 PMID:22439932; IPI with SRC PMID:22439932
- IL2: enables, IPI with IL2RA PMID:16477002; IPI with IL2RB PMID:16477002; IPI with IL2RA PMID:17032757; IPI with IL2RB PMID:22446627
- GBA3: enables, IPI with NEU2 PMID:26193330
- CAPN15: enables, IPI with TRAF2 PMID:32296183; IPI with DAZAP2 PMID:32296183; IPI with RNF216 PMID:32296183; IPI with UBQLN2 PMID:32296183; 2 more
- GTF3C5: enables, IPI with GTF3C6 PMID:17409385; IPI with KRT40 PMID:25416956; IPI with NOTCH2NLA PMID:25416956; IPI with MDFI PMID:25416956; 1 more
- EEF1D: enables, IPI with EEF1G (occurs in nucleus) PMID:16169070; IPI with EEF1G (occurs in nucleus) PMID:16189514; IPI with HTT PMID:17500595; IPI with ATG7 PMID:20195357; 38 more
- PFKFB3: enables, IPI with PFKFB1 PMID:32296183
- PHF2: enables, IPI with HNF4A PMID:21532585; IPI with ARID5B PMID:21532585; IPI with NR1H4 PMID:21532585; IPI with H2BC21 (occurs in nucleus) PMID:30021884; 1 more
- RAB5B: enables, IPI with EEA1 PMID:10491193; IPI with SGSM3 PMID:17562788; IPI with LRRK2 PMID:18445495; IPI with LRRK2 PMID:25605758; 3 more
- WDR74: enables, IPI with RCHY1 PMID:25416956; IPI with MTREX PMID:26456651; IPI with NVL PMID:28416111; IPI with MTREX PMID:29107693
- PARP1: enables, IPI with NMNAT1 PMID:11248244; IPI with WRN (occurs in nucleus) PMID:14596914; IPI with TP53 PMID:14627987; IPI with E2F1 PMID:14627987; 75 more
- TLX2: enables, IPI with POU6F2 PMID:32296183; IPI with KRTAP6-2 PMID:32296183
- SPTBN4: enables, IPI with PTPRN PMID:11086001; IPI with DISC1 PMID:12812986; IPI with CAMK2D PMID:20877009; IPI with UniProtKB:G5E8K5, UniProtKB:P97438 PMID:24445605
- FLRT3: enables, IPI with UNC5B PMID:26235030; IPI with UniProtKB:Q8K1S2 PMID:26235030; IPI with ADGRL3 PMID:26235030; IPI with APP PMID:26960425
- KCTD1: enables, IPI with SDCBP PMID:25416956; IPI with POLR1C PMID:25416956; IPI with TRAPPC2 PMID:25416956; IPI with ZBTB25 PMID:25416956; 25 more
- TMEM215: enables, IPI with GRID2IP PMID:36115835; IPI with MPDZ PMID:36115835; IPI with DLG4 PMID:36115835; IPI with DLG1 PMID:36115835; 15 more
- LRRC14 (leucine rich repeat containing 14): enables, IPI with CUL2 PMID:21145461; IPI with CUL2 PMID:33961781
- RBPJ: enables, IPI with NOTCH1 (occurs in nucleus) PMID:10713164; IPI with SNW1 PMID:10713164; IPI with NCOR2 PMID:10713164; IPI with NOTCH1 PMID:16510869; 34 more
- RAB5IF: enables, IPI with NDUFS8 PMID:31536960; IPI with COXFA4 PMID:31536960; IPI with NDUFS3 PMID:31536960; IPI with COX7C PMID:31536960; 4 more
- POU4F2: enables, IPI with CYSRT1 PMID:32296183; IPI with NOTO PMID:32296183; IPI with DLX3 PMID:32296183; IPI with KRT38 PMID:32296183; 68 more
- REG1B: enables, IPI with REG1A PMID:28514442; IPI with REG1A PMID:33961781
- ENO3 (enolase 3): enables, IPI with ENO1 PMID:33961781; IPI with ENO1 PMID:35271311
- MEIOB: enables, IPI with GAPDHS PMID:28514442; IPI with GAPDHS PMID:33961781; IPI with SPATA22 PMID:36331299; IPI with SPATA22 PMID:40296718
- RNF26 (ring finger protein 26): enables, IPI with INCA1 PMID:21750715; IPI with SQSTM1 PMID:27368102; IPI with CDK4 PMID:38890443; IPI with TSC1 PMID:38890443
- ARMH3: enables, IPI with PI4KB PMID:23572552; IPI with GBF1 PMID:31519766
- CREB3L1 (cAMP responsive element binding protein 3 like 1): enables, IPI with TMEM11 PMID:21516116; IPI with CREB3L3 PMID:23661758; IPI with PRKAB2 PMID:24722188; IPI with TMEM218 PMID:25416956; 203 more
- GCM2: enables, IPI with CRX PMID:25416956; IPI with FHL3 PMID:25416956; IPI with RBPMS PMID:25416956; IPI with UniProtKB:Q96LI6 PMID:25416956; 41 more
- ZFP36L1: enables, IPI with EXOSC2, DCP2, XRN1, DCP1A PMID:15687258; IPI with MAPK14 PMID:16189514; IPI with EXOSC2, DCP2, CNOT6 PMID:18326031; IPI with CNOT7 PMID:25106868; 1 more
- TFAP2D: enables, IPI with ZBTB32 PMID:32296183; IPI with VPS37C PMID:32296183; IPI with CYSRT1 PMID:32296183; IPI with CIMIP2B PMID:32296183; 57 more
- SAT1: enables, IPI with KCNA4 PMID:16169070; IPI with HOXB9 PMID:16189514; IPI with LNX1 PMID:16189514; IPI with SAT2 PMID:16189514; 65 more
- LHPP: enables, IPI with ZSCAN23 PMID:32296183; IPI with HDHD2 PMID:33961781
- GRIN3A (glutamate ionotropic receptor NMDA type subunit 3A): enables, IPI with MAP1S PMID:17658481; IPI with GRIN1 PMID:17997397; IPI with GRIN2A PMID:17997397; IPI with GRIN2B PMID:17997397
- TYMS: enables, IPI with DHFR, SHMT1 PMID:22235121
- IL17F: enables, IPI with IL17A PMID:28827714; IPI with IL17RC PMID:28827714; IPI with IL17RA PMID:28827714
- TADA2A: enables, IPI with HGS PMID:16189514; IPI with TADA3 PMID:16189514; IPI with KAT2A PMID:20508642; IPI with KAT2A PMID:20562830; 46 more
- SERPINB4: enables, IPI with HOXD10 PMID:28514442; IPI with SERPINB3 PMID:28514442; IPI with IL18 PMID:28514442; IPI with HOXD10 PMID:33961781; 2 more
- PIPOX: enables, IPI with POT1 PMID:21044950
- SIRPG (signal regulatory protein gamma): enables, IPI with CD47 PMID:15383453; IPI with FOS PMID:32814053; IPI with GATM PMID:32814053; IPI with CD47 PMID:32822567; 1 more
- TGFBR2: enables, IPI with TGFB1 PMID:11157754; IPI with TGFB3 PMID:11157754; IPI with TGFB2 PMID:11157754; IPI with TGFBRAP1 PMID:11278302; 94 more
- GOLGA6L9 (golgin A6 family like 9): enables, IPI with RASSF10 PMID:32296183; IPI with ZNF785 PMID:32296183; IPI with BCL6B PMID:32296183; IPI with STK25 PMID:32296183; 212 more
- TRERF1: enables, IPI with ESRRG PMID:32296183; IPI with NEDD4 PMID:35044719; IPI with YAP1 PMID:35044719; IPI with NEDD4 PMID:37219487; 1 more
- ZNF136: enables, IPI with MDFI PMID:16189514; IPI with CEP70 PMID:19060904; IPI with MDFI PMID:19060904; IPI with CCNDBP1 PMID:21516116; 14 more
- LRPPRC: enables, IPI with YWHAZ PMID:15161933; IPI with MAP1S PMID:15907802; IPI with PPARGC1A (occurs in nucleus) PMID:17050673; IPI with EIF4E PMID:19262567; 8 more
- PRRC2C: enables, IPI with HINFP PMID:17577209
- LCA5L: enables, IPI with TPM3 PMID:25416956; IPI with NMI PMID:25416956; IPI with UniProtKB:Q5VU62 PMID:25416956; IPI with TFIP11 PMID:25416956; 20 more
- GSTM5: enables, IPI with GSTM3 PMID:25416956; IPI with AMOTL2 PMID:25416956; IPI with GSTM3 PMID:28514442; IPI with GSTM2 PMID:28514442; 10 more
- EIF3A (eukaryotic translation initiation factor 3 subunit A): enables, IPI with KRT7 PMID:11169732; IPI with EIF3B PMID:11169732; IPI with EIF3B (occurs in cytoplasm) PMID:11169732; IPI with EIF3B (occurs in cytoplasm) PMID:14688252; 19 more
- TNFRSF4 (TNF receptor superfamily member 4): enables, IPI with TNFSF4 PMID:16905106; IPI with TNFSF4 PMID:32822567; IPI with TNFSF4 PMID:35922511
- SLC35G1: enables, IPI with XPO1 PMID:22084111; IPI with ATP1A1 PMID:22084111; IPI with ATP2A2 PMID:22084111; IPI with ATP2B1 PMID:22084111; 11 more
- MEDAG: enables, IPI with SYNJ2BP PMID:32296183; IPI with CATIP PMID:32296183; IPI with ATPAF2 PMID:32296183; IPI with TOLLIP PMID:32296183
- ERBB3: enables, IPI with EGFR PMID:10572067; IPI with ERBB2 PMID:10572067; IPI with PIK3R1 PMID:10572067; IPI with ERBB4 PMID:10572067; 79 more
- CYP26B1: enables, IPI with JPH3 PMID:32814053
- PLAUR: enables, IPI with KNG1 PMID:11290596; IPI with SORL1 PMID:14764453; IPI with UniProtKB:P0C0G7 PMID:15922359; IPI with PLAU PMID:18376415; 6 more
- WNT11: enables, IPI with KRTAP10-7 PMID:25416956; IPI with KRTAP10-9 PMID:25416956; IPI with MDFI PMID:25416956; IPI with MDFI PMID:30886144; 15 more
- TRPC7: enables, IPI with PRKG1 PMID:21402151
- ALG2 (ALG2 alpha-1,3/1,6-mannosyltransferase): enables, IPI with HTT PMID:32814053; IPI with ATXN1 PMID:32814053
- IL15: enables, IPI with IL15RA PMID:16284400; IPI with IL2RB PMID:23104097; IPI with IL15RA PMID:23104097; IPI with IL2RB PMID:25416956
- EIF4E3: enables, IPI with AANAT PMID:32296183
- LOXL1: enables, IPI with EFEMP2 PMID:27339457
- QRICH1: enables, IPI with CRX PMID:25416956; IPI with SEPHS1 PMID:25416956; IPI with MEOX1 PMID:25416956; IPI with TRAF1 PMID:25416956; 55 more
- TENT2: enables, IPI with CALCOCO2 PMID:25416956; IPI with RBPMS PMID:25416956; IPI with UniProtKB:A2RRN7 PMID:32296183; IPI with UniProtKB:Q3LI67 PMID:32296183; 1 more
- SLC13A5: enables, IPI with EEF1A2 PMID:28514442; IPI with CYSRT1 PMID:32296183; IPI with CD79A PMID:32296183; IPI with KRTAP5-9 PMID:32296183; 16 more
- EHD3: enables, IPI with RBSN PMID:15020713; IPI with EHD4 PMID:17233914; IPI with EHD1 PMID:17233914; IPI with EHD2 PMID:17233914; 12 more
- DGLUCY: enables, IPI with PSMA3 PMID:25416956; IPI with MSRB2 PMID:27499296
- COL1A2: enables, IPI with COL1A1 PMID:18375391; IPI with SGTA PMID:25416956; IPI with UBQLN1 PMID:25416956; IPI with COL1A1 PMID:26848503; 12 more
- GOSR2: enables, IPI with SEC24D, SEC24C PMID:18843296; IPI with STX6 PMID:25416956; IPI with UniProtKB:Q0D2H9 PMID:25416956; IPI with STX4 PMID:25416956; 52 more
- MCM3AP: enables, IPI with CETN3, CETN2, PCID2, ENY2 PMID:23591820; IPI with DDX39A, SUPT5H, TOP2A, POLR2A PMID:23652018
- BTRC: enables, IPI with ATF4 PMID:11238952; IPI with SKP1 (occurs in ubiquitin ligase complex) PMID:12609982; IPI with CUL1 (occurs in ubiquitin ligase complex) PMID:12609982; IPI with FBXO5 PMID:12791267; 95 more
- BLM: enables, IPI with TOP3A PMID:10728666; IPI with RPA1 PMID:10825162; IPI with RAD51 PMID:11309417; IPI with WRN (occurs in nucleus) PMID:11919194; 31 more
- KYAT1: enables, IPI with VAC14 PMID:25416956; IPI with TRIP13 PMID:25416956; IPI with VAC14 PMID:29892012
- SV2B: enables, IPI with UniProtKB:Q96LI6 PMID:25416956
- TMEM35A: enables, IPI with MGLL PMID:32296183; IPI with GOSR2 PMID:32296183; IPI with BET1 PMID:32296183; IPI with CYB5B PMID:32296183; 24 more
- PRR5: enables, IPI with DLG1 PMID:24550280; IPI with YWHAH PMID:28514442; IPI with DLG1 PMID:30126976; IPI with HGS PMID:32296183; 6 more
- ATP10D: enables, IPI with CDC50A PMID:21914794; IPI with CDC50A PMID:25947375
- PHKG2: enables, IPI with PHKA2 PMID:23455922; IPI with PHKA2 PMID:26496610; IPI with PHKA2 PMID:28514442; IPI with UniProtKB:P43356 PMID:32296183; 5 more
- C10orf88: enables, IPI with CLTC PMID:16169070; IPI with ABCB7 PMID:25063848; IPI with ABCB10 PMID:25063848; IPI with ABCB8 PMID:25063848; 14 more
- MSGN1: enables, IPI with UniProtKB:A0A0C4DG94 PMID:32296183; IPI with DNALI1 PMID:32296183; IPI with ZWINT PMID:32296183; IPI with LDOC1 PMID:32296183; 24 more
- ANKRD53: enables, IPI with PSRC1 PMID:26820536; IPI with BCL6 PMID:32296183; IPI with GLYCTK PMID:32296183
- DPP6: enables, IPI with KCND2 PMID:10551270
- PLCG2: enables, IPI with EPOR PMID:15644415; IPI with EGFR PMID:16273093; IPI with ERBB2 PMID:16273093; IPI with SH2D1B PMID:24642916; 12 more
- POM121L1P: enables, IPI with TRAF1 PMID:25416956; IPI with TRIP6 PMID:25416956
- SSNA1: enables, IPI with SPAST PMID:25390646; IPI with SDCBP PMID:25416956; IPI with EHHADH PMID:25416956; IPI with TCEANC PMID:25416956; 19 more
- FGFBP1: enables, IPI with FGF2 PMID:16257968; IPI with ASPH PMID:32296183
- TVP23A: enables, IPI with LEPROTL1 PMID:32296183; IPI with SCAND1 PMID:32296183; IPI with WIPF2 PMID:32296183
- ZC3H4: enables, IPI with WDR82 PMID:33913806
- BCL2L14: enables, IPI with BCL2 PMID:11054413; IPI with BCL2L1 PMID:11054413; IPI with MELK PMID:17280616; IPI with LGALS3BP PMID:30833792; 3 more
- DST: enables, IPI with ERBIN PMID:11375975; IPI with ITGB4 PMID:12482924; IPI with COL17A1 PMID:12482924; IPI with DISC1 PMID:17043677; 12 more
- DEFB112: enables, IPI with VWC2L PMID:32296183; IPI with HSF2BP PMID:32296183
- PCDH18 (protocadherin 18): enables, IPI with UBQLN1 PMID:32296183
- BMP4: enables, IPI with UniProtKB:O55233 (has input CER1) PMID:10748465; IPI with BMPR2 PMID:12045205; IPI with FBN1 PMID:18339631; IPI with FBN2 PMID:18339631; 8 more
- NIBAN3: enables, IPI with BAG3 PMID:32296183; IPI with MDFI PMID:32296183
- NOC4L: enables, IPI with KRT15 PMID:16189514; IPI with USHBP1 PMID:16189514; IPI with BHLHE40 PMID:25416956; IPI with KRT15 PMID:25416956; 10 more
- NOMO3 (NODAL modulator 3): enables, IPI with UniProtKB:P0C6X7-PRO_0000037315 PMID:22046132; IPI with SEC61G, SEC61B, SEC61A1, NOMO1 PMID:32820719; IPI with GET4 PMID:33961781
- ATP11A: enables, IPI with CDC50A PMID:21914794; IPI with CDC50A PMID:25947375; IPI with CDC50A PMID:31571211; IPI with CDC50A PMID:33961781
- CHRNB4: enables, IPI with LYPD6 PMID:27344019; IPI with UniProtKB:Q6FHY5 PMID:32296183
- SRF: enables, IPI with MYOCD PMID:12397177; IPI with MRTFA PMID:12397177; IPI with MRTFB PMID:12397177; IPI with MRTFA PMID:14565952; 8 more
- TNFAIP2: enables, IPI with USP2 PMID:32296183
- RPF1: enables, IPI with KRTAP10-7 PMID:25416956; IPI with KRTAP10-7 PMID:29892012
- NOD2: enables, IPI with NLRC4 PMID:11472070; IPI with CASP1 PMID:15107016; IPI with NLRC4 PMID:15107016; IPI with NDUFA13 PMID:15753091; 49 more
- OCIAD1: enables, IPI with ATF7 PMID:20195357; IPI with OCIAD2 PMID:29743632; IPI with CAMLG PMID:32296183; IPI with ASPH PMID:32296183; 6 more
- ACVR2B: enables, IPI with IGSF1 PMID:11266516; IPI with TGFBRAP1 PMID:11278302; IPI with SNX2 PMID:11279102; IPI with SNX1 PMID:11279102; 6 more
- NAT1: enables, IPI with ICAM1 PMID:28514442; IPI with ICAM1 PMID:33961781
- ZDHHC7: enables, IPI with LAT PMID:32296183; IPI with CYB561 PMID:32296183; IPI with YIPF1 PMID:32296183
- TAOK3: enables, IPI with ERN1 PMID:11278723; IPI with TRAF2 PMID:11278723; IPI with UniProtKB:P10221 PMID:22202175; IPI with HTT PMID:32814053
- NR1I3: enables, IPI with FOS PMID:32814053
- JAG1: enables, IPI with NOTCH1 PMID:18660822; IPI with CD46 PMID:23086448; IPI with NOTCH1 PMID:23086448; IPI with HTRA1 PMID:29713059; 25 more
- PPP1R3C: enables, IPI with EPM2A PMID:14532330; IPI with EPM2A PMID:18070875; IPI with PPP1CA PMID:22321011; IPI with PPP1CB PMID:25416956; 11 more
- KCNJ10: enables, IPI with MLC1 PMID:17628813; IPI with MLC1 (occurs in glioblast) PMID:19931615; IPI with UniProtKB:A0A8I3NPD4 PMID:24561201; IPI with SIAH1 PMID:25416956
- RFWD3 (ring finger and WD repeat domain 3): enables, IPI with UBE2N PMID:19549727; IPI with TP53 PMID:20173098; IPI with MDM2 PMID:20173098; IPI with RPA2 PMID:21504906; 7 more
- PLEKHA7: enables, IPI with YWHAE PMID:28877994; IPI with AGO2 (occurs in cell-cell contact zone; occurs in zonula adherens) PMID:28877994; IPI with PDZD11, TSPAN33 PMID:30463011; IPI with PPL PMID:32296183; 21 more
- COX18: enables, IPI with SCO1, MT-CO2, COX20 PMID:28330871
- ZNF319 (zinc finger protein 319): enables, IPI with CYSRT1 PMID:32296183; IPI with GRAP2 PMID:32296183; IPI with PIAS2 PMID:32296183; IPI with KRT34 PMID:32296183; 14 more
- CEND1: enables, IPI with GLP1R PMID:23864651; IPI with UniProtKB:A0A142I5B9 PMID:30177828; IPI with UniProtKB:Q96JG8 PMID:32296183; IPI with MFF PMID:32296183
- CDC25B: enables, IPI with YWHAB PMID:10713667; IPI with YWHAZ PMID:10713667; IPI with YWHAH PMID:10713667; IPI with YWHAZ PMID:12766774; 27 more
- USP32: enables, IPI with ZDHHC17 PMID:24705354; IPI with NME4 PMID:28514442; IPI with NCK2 PMID:32296183; IPI with TRIM3 PMID:32296183; 4 more
- SERINC1: enables, IPI with PAX8 PMID:20195357; IPI with FFAR3 PMID:32296183; IPI with GPR42 PMID:32296183; IPI with AQP9 PMID:32296183; 1 more
- MAF1: enables, IPI with GTF3C1 PMID:18377933; IPI with BRF1 PMID:18377933; IPI with POLR3F PMID:18377933; IPI with ARMCX3 PMID:19060904; 9 more
- FNIP1: contributes to, IPI with GABARAP PMID:34597140 | enables, IPI with PRKAG1 PMID:17028174; IPI with PRKAA1 PMID:17028174; IPI with FLCN PMID:17028174; IPI with PRKAB1 PMID:17028174; 15 more
- SEPTIN12: enables, IPI with SEPTIN6 PMID:18047794; IPI with SEPTIN6 (occurs in cytoplasm; occurs in supramolecular fiber; occurs in sperm annulus) PMID:18047794; IPI with SEPTIN11 PMID:18443421; IPI with SEPTIN1 PMID:25416956; 22 more
- DDX21: enables, IPI with HNRNPC (occurs in nucleus; occurs in DNA topoisomerase type II (double strand cut, ATP-hydrolyzing) complex) PMID:15034300; IPI with TERF2 PMID:21044950; IPI with SRPK2 PMID:23602568; IPI with MCM3AP PMID:23652018; 29 more
- ABHD11: enables, IPI with VPS37C PMID:32296183; IPI with HR PMID:32296183; IPI with PRKAB2 PMID:32296183; IPI with PROP1 PMID:32296183; 18 more
- PHF10: enables, IPI with L3MBTL2 PMID:25416956; IPI with L3MBTL2 PMID:32296183; IPI with APP PMID:32814053
- NECAB2: enables, IPI with ADORA2A (occurs in plasma membrane) PMID:17689978; IPI with ADORA2A (occurs in plasma membrane) PMID:19694902; IPI with GRM5 (occurs in plasma membrane) PMID:19694902; IPI with SSC5D PMID:25416956; 84 more
- RAP1GAP: enables, IPI with RAP1B PMID:18309292; IPI with RET PMID:20877310; IPI with DNALI1 PMID:32814053; IPI with KLF11 PMID:32814053; 1 more
- NPC2: enables, IPI with NEDD4L PMID:19664597; IPI with NPC1 PMID:20674861; IPI with NPC1L1 PMID:22095670; IPI with NPC1 PMID:27238017; 2 more
- ZNF423: enables, IPI with RARA PMID:19345331; IPI with CEP290 PMID:22863007; IPI with PARP1 PMID:22863007; IPI with ZNF521 PMID:33961781; 1 more
- GEMIN4: enables, IPI with GEMIN5 PMID:11714716; IPI with DDX20 PMID:11714716; IPI with CALCOCO2 PMID:12869526; IPI with GEMIN8 PMID:17178713; 35 more
- RNF123: enables, IPI with UBAC1 PMID:28514442; IPI with UBAC1 PMID:33961781; IPI with UBAC1 PMID:40205054
- PTPA: enables, IPI with AMOT PMID:25416956; IPI with UniProtKB:A2BDD9 PMID:32296183; IPI with PPP2R1A PMID:32296183; IPI with AARS2 PMID:32296183; 6 more
- DEF8 (differentially expressed in FDCP 8 homolog): enables, IPI with UniProtKB:Q6FHY5 PMID:32296183; IPI with ZNF417 PMID:32296183; IPI with ZNF587 PMID:32296183; IPI with FGFR3 PMID:32814053; 1 more
- TUBA3E: enables, IPI with NMI PMID:25416956; IPI with TCP11L2 PMID:28514442; IPI with NMI PMID:32296183; IPI with FHL3 PMID:32296183; 1 more
- VAMP3: enables, IPI with STX4 PMID:12130530; IPI with STX4 PMID:16189514; IPI with CLTC PMID:19478182; IPI with UniProtKB:O55012 PMID:22118466; 62 more
- MGARP: enables, IPI with RHOT2 PMID:19528298; IPI with UniProtKB:A0A0S2Z5Q7 PMID:32814053; IPI with UniProtKB:A0A6Q8PF08 PMID:32814053; IPI with TOR1A PMID:32814053; 16 more
- TIGD1: enables, IPI with HTT PMID:32814053; IPI with APBB2 PMID:32814053
- IQCC: enables, IPI with HSF2BP PMID:32296183; IPI with KEAP1 PMID:32296183; IPI with PROSER3 PMID:32296183; IPI with CCHCR1 PMID:32296183; 1 more
- DRC8: enables, IPI with TCL1B PMID:32296183; IPI with TNNI1 PMID:32296183; IPI with TNNI2 PMID:32296183; IPI with MRPL12 PMID:32296183; 1 more
- PDK2: enables, IPI with HTT PMID:16169070; IPI with HTT PMID:32814053
- POLGARF: enables, IPI with C1QBP PMID:32958672
- IL27: enables, IPI with CRLF1 PMID:19933857; IPI with EBI3 PMID:20974977; IPI with IL6ST, EBI3, IL27RA PMID:36930708
- DUT: enables, IPI with NUDT18 PMID:16189514; IPI with NUDT18 PMID:19060904
- RPL37A (ribosomal protein L37a): enables, IPI with MAGEA6 PMID:25416956; IPI with RRP8 PMID:28514442; IPI with MAGEA6 PMID:32296183; IPI with PECAM1 PMID:32814053; 5 more
- CDRT4: enables, IPI with VAC14 PMID:25416956; IPI with VAC14 PMID:29892012; IPI with VAC14 PMID:32296183
- SATB2: enables, IPI with TP63 PMID:20829881; IPI with RAB3IL1 PMID:25416956; IPI with POLR2J3 PMID:32296183
- MT1G: enables, IPI with SPINK7 PMID:12646258; IPI with SPINK7 PMID:12970870
- CLEC18A: enables, IPI with KRT40 PMID:25416956; IPI with ADAMTSL4 PMID:25416956; IPI with NOTCH2NLA PMID:25416956; IPI with CYSRT1 PMID:32296183; 2 more
- PCYT1B: enables, IPI with PCYT1A PMID:32296183; IPI with VKORC1L1 PMID:32296183; IPI with TMEM43 PMID:32296183
- EHD1: enables, IPI with UniProtKB:Q9QXY6 (occurs in recycling endosome) PMID:12121420; IPI with UniProtKB:A0A3Q1LK78 PMID:15020713; IPI with RBSN PMID:15020713; IPI with RBSN (occurs in cytoplasmic vesicle) PMID:15020713; 18 more
- CASP1: enables, IPI with NLRC4 PMID:11374873; IPI with NLRC4 PMID:11390368; IPI with CARD16 PMID:11432859; IPI with CARD18 PMID:11536016; 43 more
- AMT: enables, IPI with PDLIM4 PMID:32296183; IPI with VAC14 PMID:32296183
- TBC1D10B: enables, IPI with GABARAPL1 PMID:22354992; IPI with MAP1LC3A PMID:22354992; IPI with CCDC70 PMID:32296183
- AACS: enables, IPI with CMTM5 PMID:25416956
- FAM161A: enables, IPI with FAM161B PMID:22791751; IPI with SDCCAG8 PMID:22940612; IPI with LCA5 PMID:22940612; IPI with UniProtKB:Q9TU23 PMID:22940612; 174 more
- SLC18A3 (solute carrier family 18 member A3): enables, IPI with PEDS1-UBE2V1 PMID:32296183; IPI with MFF PMID:32296183; IPI with CCDC167 PMID:32296183
- PRICKLE3: enables, IPI with ABL1 PMID:17474147; IPI with FYN PMID:17474147; IPI with SULT2B1 PMID:25416956; IPI with MT-ATP8 PMID:32516135
- MAP2: enables, IPI with CBFB PMID:20195357; IPI with APOE PMID:32814053
- UBQLN4: enables, IPI with ATXN1 PMID:11001934; IPI with ATXN1 (occurs in nucleus) PMID:11001934; IPI with ZNF205 PMID:16713569; IPI with FKBP2 PMID:16713569; 19 more
- KCNA5: enables, IPI with ACTN2 PMID:10812072; IPI with ACTN2 PMID:11389904; IPI with DLG1 PMID:24550280; IPI with SCRIB PMID:24550280; 39 more
- PBK: enables, IPI with DLG1 PMID:10779557; IPI with ARAF PMID:12620389; IPI with TP53 PMID:17482142; IPI with TP53 PMID:20622899; 43 more
- SLC5A11: enables, IPI with KPNA3 PMID:25416956; IPI with KPNA3 PMID:25910212
- CEP290: enables, IPI with ATF4 PMID:16682973; IPI with CCP110 (occurs in centriole) PMID:18694559; IPI with IQCB1 (occurs in centrosome; occurs in centriole) PMID:18723859; IPI with IQCB1 PMID:21565611; 27 more
- GIPC3 (GIPC PDZ domain containing family member 3): enables, IPI with ST6GAL2 PMID:32296183; IPI with PLEKHA2 PMID:32296183
- KRT74: enables, IPI with KRT34 PMID:32296183; IPI with KRT37 PMID:32296183; IPI with KRT38 PMID:32296183; IPI with KRT19 PMID:32296183; 10 more
- MLF1: enables, IPI with YWHAZ PMID:12176995; IPI with COPS3 PMID:15861129; IPI with MAGEA11 PMID:16189514; IPI with UniProtKB:O52302 PMID:20374249; 19 more
- DRC10: enables, IPI with TACC3 PMID:32296183
- TMEM250: enables, IPI with UniProtKB:P10209 PMID:21667337
- EGLN3: enables, IPI with HIF1A PMID:11598268; IPI with OS9 PMID:15721254; IPI with HIF1A PMID:15721254; IPI with HIF1A PMID:16511565; 36 more
- MUC3B: enables, IPI with MPDZ PMID:36115835; IPI with DLG4 PMID:36115835; IPI with TJP1 PMID:36115835; IPI with DLG1 PMID:36115835; 14 more
- KRCC1: enables, IPI with ARL6IP4 PMID:32296183; IPI with SPANXN2 PMID:32296183; IPI with NKAPD1 PMID:32296183; IPI with SPRED1 PMID:32814053
- FGL1: enables, IPI with LAG3 PMID:30580966; IPI with UniProtKB:Q61790 PMID:30580966
- CIMAP1D (CIMAP1 family member D): enables, IPI with HSF2BP PMID:32296183; IPI with LMNA PMID:32814053; IPI with GFAP PMID:32814053; IPI with FGFR3 PMID:32814053; 7 more
- CATSPER2 (cation channel sperm associated 2): enables, IPI with CACNA1I PMID:16740636
- H1-0: enables, IPI with RNF168 PMID:26503038; IPI with PTMA PMID:29466338; IPI with H2BC21 (occurs in nucleus) PMID:30021884; IPI with H2AC21 (occurs in nucleus) PMID:30021884; 5 more
- CCDC134: enables, IPI with TADA2A (occurs in nucleus) PMID:22644376; IPI with PGRMC1 PMID:32296183; IPI with PTPRN PMID:32296183; IPI with MPDZ PMID:36115835; 19 more
- CCR5: enables, IPI with CD4 PMID:10816381; IPI with MYH9 PMID:12421915; IPI with CREB3 PMID:15001559; IPI with CD4 PMID:15660419; 11 more
- PSD4: enables, IPI with LDLRAP1 PMID:25910212; IPI with LDLRAP1 PMID:32296183
- HTR2A (5-hydroxytryptamine receptor 2A): enables, IPI with UniProtKB:O88910 PMID:14988405; IPI with UniProtKB:P18654 PMID:16537434; IPI with GRM2 PMID:18297054; IPI with HTR2C PMID:28258217; 25 more
- LRP4: enables, IPI with WHRN PMID:12421765; IPI with SOST PMID:21471202; IPI with SOST PMID:28514442; IPI with SOST PMID:33961781; 20 more
- DARS1: enables, IPI with AIMP2 PMID:16189514; IPI with GRB2 PMID:17474147; IPI with GRB2 PMID:19380743; IPI with AIMP2 PMID:21900206; 3 more
- ALS2CL: enables, IPI with RAB5C PMID:32296183; IPI with RAB31 PMID:32296183; IPI with SAXO4 PMID:32296183; IPI with EEF1AKMT3 PMID:32296183; 2 more
- MIGA1: enables, IPI with PLD6 PMID:26711011
- CDC6: enables, IPI with CDT1 (occurs in nuclear pre-replicative complex) PMID:14672932; IPI with CDKN1A PMID:15232106; IPI with CDT1 (occurs in nuclear pre-replicative complex) PMID:15232106; IPI with TTC4 PMID:18320024; 6 more
- RIOK2: enables, IPI with PLK1 PMID:21880710
- SGK1: enables, IPI with UniProtKB:Q80UE6 PMID:17360471; IPI with COMMD1 PMID:20237237; IPI with TSC2 PMID:27451907; IPI with FKBP5 PMID:28514442; 4 more
- MC4R (melanocortin 4 receptor): enables, IPI with MRAP PMID:19329486; IPI with MRAP2 PMID:19329486; IPI with POMC PMID:19743876; IPI with DNAJB2 PMID:21719532
- THSD7B: enables, IPI with PEX12 PMID:32296183; IPI with GPR37L1 PMID:32296183; IPI with STOM PMID:32296183; IPI with KIR3DL1 PMID:32296183; 20 more
- RAE1: enables, IPI with NUP98 PMID:17172455; IPI with NUMA1 PMID:17172455; IPI with NUP98 PMID:18832153; IPI with SMC1A PMID:18832153; 17 more
- TMEM41A: enables, IPI with NOTCH2NLA PMID:25416956; IPI with KASH5 PMID:25416956; IPI with CYB5B PMID:32296183; IPI with PTPN1 PMID:32296183; 3 more
- ECHDC1: enables, IPI with GORASP2 PMID:32296183
- ZNF557: enables, IPI with GOLGA6L9 PMID:32296183; IPI with CCNDBP1 PMID:32296183; IPI with STX1A PMID:32296183; IPI with MTUS2 PMID:32296183; 4 more
- KAT6B: enables, IPI with RUNX1 PMID:11965546; IPI with RUNX2 PMID:11965546
- NDUFA9: enables, IPI with HTT PMID:17500595; IPI with NOA1 PMID:19103604; IPI with BLOC1S1 PMID:22309213; IPI with CLOCK PMID:28985504; 4 more
- WFDC2: enables, IPI with ANXA2 (occurs in cytoplasm; occurs in membrane) PMID:25362534; IPI with ANXA2 (occurs in cytoplasm; occurs in membrane) PMID:31210752; IPI with SLC22A23 PMID:32296183; IPI with COQ9 PMID:32296183; 12 more
- GLS2: enables, IPI with TAX1BP3 PMID:11163757; IPI with HIP1 PMID:32296183; IPI with XAF1 PMID:32296183; IPI with HIP1 PMID:33961781
- NINJ1: enables, IPI with KRT40 PMID:25416956; IPI with CYB5R3 PMID:32296183; IPI with FCGR1A PMID:32296183; IPI with PVR PMID:32296183; 14 more
- METTL18: enables, IPI with RPL3 PMID:23349634; IPI with GRWD1 PMID:23349634
- SERPINB8: enables, IPI with CDKL5 PMID:28514442; IPI with CDKL5 PMID:33961781; IPI with F2 PMID:8530382
- CYB561: enables, IPI with EDA PMID:25416956; IPI with RNF5 PMID:25416956; IPI with TSNARE1 PMID:32296183; IPI with SMIM1 PMID:32296183; 54 more
- TMEM205: enables, IPI with GOSR2 PMID:32296183; IPI with STX7 PMID:32296183; IPI with STX6 PMID:32296183; IPI with VAMP4 PMID:32296183; 13 more
- GPR17: enables, IPI with CXCR2 PMID:36613703
- NTN1: enables, IPI with SLIT2 PMID:10102268; IPI with DSCAM PMID:19196994; IPI with DCC PMID:19721007; IPI with DCC PMID:20434207; 4 more
- TYMSOS: enables, IPI with MDFI PMID:16189514; IPI with CCNDBP1 PMID:25416956; IPI with KRTAP10-5 PMID:25416956; IPI with KRTAP10-8 PMID:25416956; 4 more
- GDI2: enables, IPI with RHOH PMID:11809807; IPI with RAB4A PMID:19570034; IPI with UniProtKB:P61027 PMID:19570034; IPI with RAB1A PMID:20176951; 11 more
- EP400P1: enables, IPI with MORF4L2 PMID:28514442; IPI with MORF4L2 PMID:33961781
- BRI3BP: enables, IPI with BRI3 PMID:11860200; IPI with LETMD1 PMID:17943721; IPI with BRI3 PMID:30983867; IPI with TMEM238L PMID:33112233
- CORO1A: enables, IPI with NCF1 PMID:11094157; IPI with UniProtKB:P9WHH9 PMID:17652161; IPI with STAT3 PMID:21988832; IPI with FSD2 PMID:25416956; 7 more
- TXNDC16: enables, IPI with FOXRED2 PMID:21359175
- CXCL11: enables, IPI with DPP4 PMID:18275857; IPI with DPP4 PMID:21314817; IPI with MTUS2 PMID:25416956; IPI with TNFAIP6 PMID:27044744; 8 more
- GPR39: enables, IPI with HTR1A (occurs in endoplasmic reticulum; occurs in cell surface) PMID:26365466
- TMEM51: enables, IPI with PTPN5 PMID:25416956; IPI with ITCH PMID:28514442; IPI with EMP3 PMID:30614533; IPI with TSNARE1 PMID:32296183; 33 more
- MICAL2: enables, IPI with APP PMID:32814053; IPI with GFAP PMID:32814053; IPI with NOS3 PMID:32814053; IPI with HTT PMID:32814053; 4 more
- RNF126: enables, IPI with BAG6 PMID:14667819; IPI with UBE2D1 PMID:16189514; IPI with UBE2D3 PMID:16189514; IPI with UBE2D4 PMID:16189514; 16 more
- BID (BH3 interacting domain death agonist): enables, IPI with BCL2 (occurs in membrane; occurs in cytosol) PMID:12624108; IPI with BAK1 (occurs in membrane) PMID:12624108; IPI with BCL2L1 PMID:14963330; IPI with UniProtKB:Q07440 PMID:15694340; 35 more
- LMO2: enables, IPI with MAPRE2 PMID:16189514; IPI with MAPRE3 PMID:16189514; IPI with BEX1 PMID:16314316; IPI with DRAP1 PMID:21516116; 183 more
- NFATC4: enables, IPI with HOMER1 PMID:18218901; IPI with HOMER2 PMID:18218901; IPI with HOMER3 PMID:18218901; IPI with UBC PMID:19026640
- SPINDOC (spindlin interactor and repressor of chromatin binding): enables, IPI with SPIN3 PMID:28514442; IPI with SPIN4, SPIN3, SPIN2A, SPIN2B PMID:29061846; IPI with PIAS2 PMID:32296183; IPI with NTAQ1 PMID:32296183; 3 more
- FHOD1: enables, IPI with PPIB PMID:15095401; IPI with NCKIPSD PMID:15095401; IPI with ZMYND8 PMID:15095401; IPI with FHOD1 PMID:16361249; 3 more
- SPATC1L: enables, IPI with FSD2 PMID:25416956; IPI with TRIM27 PMID:25416956; IPI with TCF4 PMID:25416956; IPI with ARL4A PMID:25416956; 42 more
- BRD3: enables, IPI with MYC PMID:20195357; IPI with KPNA3 PMID:32296183
- EEIG1: enables, IPI with SH3GL1 PMID:25416956; IPI with SKAP1 PMID:25416956; IPI with ENKD1 PMID:25416956; IPI with SKAP1 PMID:31515488; 5 more
